regulation of insulin secretion
Macaca mulatta, Gene Ontology annotations

Any process that modulates the frequency, rate or extent of the regulated release of insulin.

Identifier: GO:0050796
Parent terms: is a regulation of protein secretion; is a regulation of peptide hormone secretion
Regulates: regulates insulin secretion
Child terms with annotated genes: positive regulation of insulin secretion (38); negative regulation of insulin secretion (12); regulation of insulin secretion involved in cellular response to glucose stimulus (24)
Aspect: biological process
Evidence codes: IBA biological aspect of ancestor; IEA electronic annotation; ISS sequence or structural similarity

Genes annotated directly (5):
- CCL5 (C-C motif chemokine ligand 5): involved in, IEA; ISS
- IL6 (interleukin 6): involved in, IEA; ISS
- SSTR5 (somatostatin receptor 5): involved in, IBA
- TFAP2B (transcription factor AP-2 beta): involved in, IEA; ISS
- GCK (glucokinase): involved in, IBA; IEA

Genes annotated directly: involved in, IEA (17):
ABCC8, ALOX5, CLOCK, G6PC2, GIP, HADH, HNF4A, IFNG, IL1B, NOS2, PICK1, RFX3, RFX6, SLC16A1, SLC8B1, SYT7, TNF

Further genes annotated to more specific terms (56):
- AACS (acetoacetyl-CoA synthetase)
- ABCA12 (ATP binding cassette subfamily A member 12)
- ADCY5 (adenylate cyclase 5)
- ADCY8 (adenylate cyclase 8)
- ADRA2A (adrenoceptor alpha 2A)
- ALDOA (aldolase, fructose-bisphosphate A)
- BLK (BLK proto-oncogene, Src family tyrosine kinase)
- BRSK2 (BR serine/threonine kinase 2)
- C2CD2L (C2CD2 like)
- CACNA2D1 (calcium voltage-gated channel auxiliary subunit alpha2delta 1)
- CAPN10 (calpain 10)
- CCN3 (cellular communication network factor 3)
- CDK16 (cyclin dependent kinase 16)
- CHGA (chromogranin A)
- drb1
- FAM3D (FAM3 metabolism regulating signaling molecule D)
- FFAR1 (free fatty acid receptor 1)
- GCG (glucagon)
- GHRL (ghrelin and obestatin prepropeptide)
- GLUD1 (glutamate dehydrogenase 1)
- GNAO1 (G protein subunit alpha o1)
- GNAZ (G protein subunit alpha z)
- GPER1 (G protein-coupled estrogen receptor 1)
- IRS1 (insulin receptor substrate 1)
- IRS2 (insulin receptor substrate 2)
- ISL1 (ISL LIM homeobox 1)
- KCNB1 (potassium voltage-gated channel subfamily B member 1)
- KLF7 (KLF transcription factor 7)
- LOC114676216 (uncharacterized LOC114676216)
- LOC694289
- LRRC8A (leucine rich repeat containing 8 VRAC subunit A)
- MCU (mitochondrial calcium uniporter)
- MLXIPL (MLX interacting protein like)
- NEUROD1 (neuronal differentiation 1)
- NLGN2 (neuroligin 2)
- NNAT (neuronatin)
- NR1D1 (nuclear receptor subfamily 1 group D member 1)
- NR1H4 (nuclear receptor subfamily 1 group H member 4)
- PDX1 (pancreatic and duodenal homeobox 1)
- PLA2G6 (phospholipase A2 group VI)
- PPP3CB (protein phosphatase 3 catalytic subunit beta)
- RAC1 (Rac family small GTPase 1)
- RAPGEF4 (Rap guanine nucleotide exchange factor 4)
- RBP4 (retinol binding protein 4)
- REST (RE1 silencing transcription factor)
- RPH3AL (rabphilin 3A like (without C2 domains))
- SIRT4 (sirtuin 4)
- SLC2A2 (solute carrier family 2 member 2)
- SLC9B2 (solute carrier family 9 member B2)
- SOX4 (SRY-box transcription factor 4)
- SRI (sorcin)
- SRRM3 (serine/arginine repetitive matrix 3)
- STXBP4 (syntaxin binding protein 4)
- TCF7L2 (transcription factor 7 like 2)
- TM7SF3 (transmembrane 7 superfamily member 3)
- TRPM5 (transient receptor potential cation channel subfamily M member 5)
